Organism: Drosophila melanogaster
Source: Gene Ontology annotations
Aspect: biological process
Evidence codes: IBA biological aspect of ancestor; IDA direct assay; IEA electronic annotation; IMP mutant phenotype; NAS non-traceable author statement

Genes annotated directly (18):
- CG11596 (uncharacterized protein): involved in, IMP PMID:38514639
- egr (eiger): involved in, IMP PMID:27076079
- Erk7 (Extracellularly regulated kinase 7): involved in, IMP PMID:21847093
- foxo (forkhead box, sub-group O): involved in, IDA PMID:18650956
- Gcn2 (Gcn2): involved in, IBA
- Iml1 (Increased minichromosome loss 1): involved in, IMP (causally upstream of negative regulation of TOR signaling) PMID:23723238; NAS PMID:24786828; IBA
- l(3)80Fj (lethal (3) 80Fj): involved in, IBA
- mio (missing oocyte): involved in, IMP (causally upstream of positive regulation of TOR signaling) PMID:23723238; NAS PMID:27166823; IBA
- Nprl2 (Nitrogen permease regulator-like 2): involved in, IMP (causally upstream of negative regulation of TOR signaling) PMID:23723238; IMP PMID:24786828; NAS PMID:24786828; IBA
- Nprl3 (Nitrogen permease regulator-like 3): involved in, IMP (causally upstream of negative regulation of TOR signaling) PMID:23723238; IMP PMID:24786828; NAS PMID:24786828; IBA; 1 more
- Nup44A (Nucleoporin at 44A): involved in, IMP (causally upstream of positive regulation of TOR signaling) PMID:23723238; NAS PMID:27166823; IBA
- RagC-D (Ras-related GTP binding C/D): involved in, IEA
- Rel (Relish): involved in, IMP PMID:17166233
- Sec13 (Secretory 13): involved in, NAS PMID:27166823
- Sec16 (Secretory 16): involved in, IMP PMID:21847093
- Vps15 (Vacuolar protein sorting 15): involved in, IMP PMID:17166233
- Wdr24 (WD repeat domain 24): involved in, IMP (causally upstream of positive regulation of TOR signaling) PMID:23723238; NAS PMID:27166823; IBA
- Wdr59 (WD repeat domain 59): involved in, IMP (causally upstream of positive regulation of TOR signaling) PMID:23723238; NAS PMID:27166823; IBA

Complexes and other annotated entities (2):
- GATOR1 complex: involved in, NAS PMID:24786828
- GATOR2 complex: involved in, NAS PMID:27166823

Further genes annotated to more specific terms (1):
Sesn

GO term: cellular response to amino acid starvation
Any process that results in a change in state or activity of a cell (in terms of movement, secretion, enzyme production, gene expression, etc.) as a result of deprivation of amino acids.
Identifier: GO:0034198
Parent terms: is a cellular response to starvation; is a response to amino acid starvation
Child terms with annotated genes: cellular response to leucine starvation (1)
